Transcription factor: AHRR (aryl hydrocarbon receptor repressor)
Species: Homo sapiens
Database: ChEA3 tissue library, breast
Content: genes co-expressed with the factor in samples of this tissue

Co-expressed genes (300):
CTD-2228K2.1, CNTNAP1, CDH2, CYP1B1, GPR176, LOXL2, BDKRB1, RNF224, WNT5A, FOXD1, FOXF1, EPHA5, ENOX1, DSEL, BCAS1, ATP8B2, SCN9A, REG4, CYP1A1, C8orf88, SYNC, GS1-594A7.5, CYCSP24, TRPC4, FZD2,
AC097533.1, HAS2, OR51B2, POLR3D, RP11-336N8.4, FAM110B, RPS3AP54, GABBR2, FOXE1, SPON2, RP11-533F5.2, RP11-93L14.1, AC008592.3, SPOCK1, ZIC2, MMP16, SCN3A, UBE2L2, GTSF1L, EML1, RP11-603J24.7, TMEM158, MB21D2, SYT14P1, RP11-47F1.1,
ZNF804A, RP11-404P21.8, RP11-382B18.3, AC240274.1, ITGA11, DCLK2, UPK3A, AP000889.2, HTR3C, GLIS1, RP4-640E24.1, CBX6, ASAP1, FGF2, BASP1, CTAGE12P, ALPK2, KRTAP1-5, CCBE1, B4GALNT1, PRR16, CCN3, CEMIP, THY1, RP11-430L17.1,
RND3, FBXO36P1, PDE7B, PLOD3, MEX3B, NQO1, MAGED4, BDNF, MYOCD, RP5-1100H13.3, SH3GL1P1, RP11-578O24.2, ZIC4, TBX2, KRT8P37, SLX4IP, FGF5, NECTIN3, BCDIN3D, SETP10, LRTM1, RIC8B, ATP9A, NALF1, SIAE,
MOSPD1, GSTT4, RP11-58K22.2, MSC, TRPC1, GALNT5, ERCC4, AMPD2, CDKN2C, MAP1A, DDX18P5, NPTX1, YY2, CALU, MINAR2, SSH1, FSTL1, BCAS3, WDR36, CTSL, FMR1, ERCC2, ADAM11, STK33P1, KRT80,
SCRN1, SMIM10, LOX, ADAMTS12, UBTFL9, RP11-631M21.7, OAZ2, GFPT2, ZNF527, UBE2V2P4, HCN2, TNPO1, PTGFR, RGMB, VHL, P3H1, TTLL5, ROBO1, PRKCA, NGF, MYOG, GPR75-ASB3, RAB3B, EFR3B, WNT3,
FOXF2, RP6-43L17.2, UPK2, DCUN1D3, FOXL1, THAP12P2, TEX101, TAF1D, RP11-305B6.1, CDC25B, SEC23A, LPXN, CNKSR2, FER1L4, GLI2, GRHL3, SYDE1, RP11-701H24.9, TIMM50, SENP2, CCNL1, WDR45BP1, PLPPR4, MAPK12, TOX4,
AP000304.12, TLX2, ARMC9, ZHX3, CELF4, SERPINH1, HS6ST1P1, SNX18P1Y, ASPHD1, TPM2, ZSWIM1, EXOC3, WNT5B, UCHL1, NBPF1, RP11-174O3.1, MARCHF4, SHOX2, PAPPA, GRIK2, GPR85, ACSBG2, KIF7, AC004945.1, SCARF2,
ANKRD66, RCC1, PRPS1, SARM1, LRCOL1, RP11-87C12.2, RP11-324F21.1, GREM1, IGFN1, CALR3, RANP2, POFUT2, LSM3P3, RFX8, FLVCR2, ZFP64, AC110602.1, SNHG32, ZNF512B, RP11-395C17.1, SYT14, FMN2, SUSD5, RNASEH2B, COL5A1,
TMEM107, RNF150, FBN1, PPM1N, TNFRSF11B, FKBP10, PCBP3, KRTAP20-2, AMIGO1, FSD1, TIAL1, SGTB, ZNF70, MARK2P11, CTD-2369P2.10, TBX18, IL12A, CACNG4, MRPS21P1, CASTOR3P, RBMX, SNTB2, RABGGTB, NRCAM, HOXB5,
MSX2, SMPD1, DOCK5, AC008914.1, EPHA7, P3H3, ARSB, SSR4P1, FRMPD4, MTHFD2P1, ZNF280B, RP11-113I24.1, RARB, TTI2, FERMT2, PIMREG, CAMK2D, ABL1, BACE1, BMF, NLN, SALL4, PHACTR2, PFAS, TNKS,
RPLP1P13, RP11-20I20.1, MON1B, RPGRIP1, CHRM2, GS1-44D20.1, PRUNE2, AL139333.1, LPCAT1, SCIN, NLGN2, KRASP1, HACD1, TXNRD1, ADAM12, ANKS1B, TLE4, YARS1, ZNF578, NEFLP1, CDCA2, PLPPR2, COX6B1P7, CTD-2583A14.10, GDF11
